ERBB signaling pathway (GO:0038127)
Drosophila melanogaster, FlyEnrichr library GO Biological Process 2018

Set type: genes annotated to a Gene Ontology biological process

Genes (28):
Krn ato pnt Cbl cv-c Shc ave mago Egfr msk Nrg spi fus dod rl grk ed vn tsu Rho1 spen Raf rho ast csw
S ebi E(spl)m8-HLH
